GO term: nucleotide binding
Species: Rattus norvegicus
Database: Gene Ontology annotations
Description: Binding to a nucleotide, any compound consisting of a nucleoside that is esterified with (ortho)phosphate or an oligophosphate at any hydroxyl group on the ribose or deoxyribose.
Identifier: GO:0000166
Parent terms: is a nucleoside phosphate binding; is a heterocyclic compound binding
Child terms with annotated genes: methyl-CpG binding (25); methyl-CpNpG binding (1); purine nucleotide binding (1816); pyrimidine nucleotide binding (8); cyclic nucleotide binding (35); ribonucleotide binding (1700); flavin adenine dinucleotide binding (95)
Aspect: molecular function
Further genes annotated only to more specific terms: 1416
Evidence codes: IBA biological aspect of ancestor; IDA direct assay; IEA electronic annotation; IPI physical interaction; ISO sequence orthology; ISS sequence or structural similarity; TAS traceable author statement

Genes annotated directly (13):
- Abo (ABO, alpha 1-3-N-acetylgalactosaminyltransferase and alpha 1-3-galactosyltransferase): enables, ISO
- Aplf (aprataxin and PNKP like factor): enables, ISO
- Chd1l (chromodomain helicase DNA binding protein 1-like): enables, IBA; IEA; ISO
- Chfr (checkpoint with forkhead and ring finger domains): enables, IEA; ISO
- Dlat (dihydrolipoamide S-acetyltransferase): enables, TAS PMID:1581353
- H1f4 (H1.4 linker histone, cluster member): enables, IDA PMID:9109385
- Impdh2 (inosine monophosphate dehydrogenase 2): enables, IEA; ISO
- Nampt (nicotinamide phosphoribosyltransferase): enables, IDA PMID:16901503
- Orc4 (origin recognition complex, subunit 4): enables, ISS; ISO
- P2rx1 (purinergic receptor P2X 1): enables, IPI with ATP, UTP, ADP, CTP PMID:12237343
- Pola1 (DNA polymerase alpha 1, catalytic subunit): enables, IEA; ISS; ISO
- Tap1 (transporter 1, ATP binding cassette subfamily B member): enables, IDA PMID:14622282
- Tap2 (transporter 2, ATP binding cassette subfamily B member): enables, IDA PMID:14622282

Genes annotated directly: enables, IEA (516):
4932415M13Rikl, AABR07005775.1, AABR07006724.1, Aars1, Aars2, Aarsd1, Aatk, Abca1, Abca12, Abca13, Abca14, Abca15, Abca16, Abca4, Abca6, Abca8, Abca8a, Abca9, Abcb10, Abcb1a, Abcb5, Abcc10, Abcd4, Abce1, Abcf2,
Abcg1, Abcg3, Abcg3l1, Abcg3l2, Abcg3l3, Abcg3l4, Abl1, Abl2, AC105531.1, Acacb, Adss1, Adss2, Afdnl1, Alk, Atp10a, Atp10b, Atp10d, Atp11a, Atp11b, Atp11c, Atp12a, Atp13a1, Atp13a2, Atp13a3, Atp13a4,
Atp13a5, Atp1a1, Atp1a2, Atp1a3, Atp1a4, Atp2a1, Atp2a2, Atp2a3, Atp2b1, Atp2b2, Atp2b3, Atp2b4, Atp2c1, Atp2c2, Atp4a, Atp7a, Atp7b, Atp8a1, Atp8a2, Atp8b1, Atp8b2, Atp8b3, Atp8b4, Atp8b5, Atp9a,
Atp9b, Aurkc, Axl, Blk, Blm, Blvra, Bmpr1b, Bmpr2, Bmx, Braf, Brip1, Btaf1, Btk, Bub1, Cad, Camk1d, Card14, Carns1, Cars1, Cars2, Cdc42bpg, Cdc7, Cdk13, Cdk14, Cdk15,
Cdk19, Cdk6, Cdk8, Cdkl4, Cdkl5, Cenpe, Chd1, Chd2, Chd3, Chd4, Chd7, Chd9, Chuk, Ciita, Clk1, Clk2, Clk4, Crcp, Csnk1e, Csnk2a2, Dalrd3, Dapk1, Dapk2, Dars1, Dars2,
Dclk3, Ddx10, Ddx11, Ddx17, Ddx18, Ddx19a, Ddx19b, Ddx20, Ddx23, Ddx24, Ddx27, Ddx28, Ddx3, Ddx31, Ddx3x, Ddx3y, Ddx41, Ddx41l1, Ddx42, Ddx43, Ddx47, Ddx49, Ddx5, Ddx50, Ddx51,
Ddx54, Ddx55, Ddx56, Ddx6, Ddx60, Dhdh, Dhx15, Dhx16, Dhx29, Dhx33, Dhx34, Dhx35, Dhx37, Dhx38, Dhx57, Dhx58, Dhx8, Dhx9, Dicer1, Dlg5, Dmc1, Dmpk, Dqx1, Dyrk1b, Dyrk2,
Dyrk4, Ears2l1, Egfr, Eif4a1, ENSRNOG00000068893, Ep400, Epha1, Epha2, Epha4, Ephb2, Ephb3, Ephb4, Eprs1, Ercc2, Ercc6, Ercc6l, Ercc6l2, Exosc10, Fancm, Fars2, Farsa, Farsb, Fes, Fgfr2, Fgfr3,
Flt3, Gars1, Gart, Gfod1, Gga2, Guk1, Haspin, Hells, Helq, Hfm1, Hipk2, Hltf, Hunk, Iars1, Iars2, Ifih1, Impdh1, Ino80, Irak1, Itk, Jak1, Kars1, Kif11, Kif12, Kif13a,
Kif13b, Kif14, Kif16b, Kif17, Kif18a, Kif19, Kif19b, Kif20a, Kif20b, Kif21a, Kif23, Kif24, Kif26a, Kif26b, Kif3a, Kif3b, Kif4a, Kif6, Kif7, Kif9, Kifc2, Kifc3, Kit, Lars1, Lars2,
Lats2, Lmtk2, Lmtk3, LOC100910657, LOC100911229, LOC100912568, LOC102551311, LOC120093063, LOC120093081, LOC120093090, LOC120100105, LOC134478818, LOC134478836, LOC134478918, LOC134479633, LOC134479830, LOC134479831, LOC134479832, LOC134479845, LOC134480323, LOC134480646, LOC134482751, LOC134482773, LOC134482784, LOC134482790,
LOC134482794, LOC134482834, LOC134482835, LOC134482841, LOC134484870, LOC134484873, LOC134484877, LOC134484879, LOC134484999, LOC134485001, LOC134485003, LOC134485004, LOC134485006, LOC134485012, LOC134485014, LOC134485015, LOC134485018, LOC134485019, LOC134485024, LOC134485026, LOC134485033, LOC134485034, LOC134485035, LOC134485045, LOC134485047,
LOC134485048, LOC134485056, LOC134485061, LOC134485065, LOC134485067, LOC134485068, LOC134485069, LOC134485070, LOC134485071, LOC134485075, LOC134485076, LOC134485077, LOC134485079, LOC134485080, LOC134485081, LOC134485082, LOC134485084, LOC134485087, LOC134485089, LOC134485090, LOC134485091, LOC134486345, Lrguk, Lrrk2, Ltk,
Map2k3, Map2k4, Map2k6, Map3k14, Map3k15, Map3k19, Map3k2, Map3k21, Map3k4, Map3k5, Map3k6, Map3k9, Map4k1, Map4k2, Map4k4, Map4k5, Mapk11, Mapkapk2, Mark4, Mars1, Mars2, Melk, Mok, Mpp1, Mrpl39,
Mst1r, Mtrex, Mylk, Mylk4, Myo3a, Myo3b, Naip5, Naip6, Nars1, Nars2, Nek1, Nek10, Nek3, Nek4, Nek5, Nim1k, Nlk, Nlrc3, Nlrc5, Nlrp10, Nlrp12, Nlrp14, Nlrp1b, Nlrp2, Nlrp4,
Nlrp4a, Nlrp4al1, Nlrp4b, Nlrp4f, Nlrp5, Nlrp9, Nod1, Nod2, Nrk, Nt5c1a, Nt5c1b, Nt5e, Nuak1, Pak4, Pak6, Pals2, Pars2, Pask, Pdik1l, Pikfyve, Pim2, Pip5kl1, Pkmyt1, Pkn3, Pold1,
Pole, Polq, Polr2d, Prkd3, Prkg1, Prkx, Pskh1, Ptk6, Qars1, Rad51, Rad51c, Rad54b, Rad54l, Rad54l2, Rars1, Rars2, Recql4, Rev3l, RGD1565323, Rig1, Rimkla, Rimklb, Rimklbl1, Ripk4, Rmi1,
Rps6ka2, Rps6ka3, Rps6ka4, Rps6ka5, Rps6ka6, Rps6kb2, Rrm1, Sars1, Sars2, Sbk3, Sik2, Sik3, Skic2, Smarca1, Smarca2, Smarca5, Smok2a, Smok2al1, Smok2al2, Smok2bl, Smok3al1, Smok4al, Smokl2, Smokl4, Smokl5,
Smokl7, Smokl8, Smokwl2, Smokwl3, Smokwl5, Smokwl6, Smokyl-ps1, Srcap, Srms, Srpk1, Srpk2, Srpk3, Stard9, Stk25, Stk26, Stk32a, Stk32b, Stk32c, Stk33, Stk35, Stk36, Stk38, Stk38l, Stk4, Sucla2,
Suclg2, Syce2, Tars1, Tars2, Tars3, Tbk1, Tec, Tek, Tie1, Tjp2, Tjp3, Tlk1, Tlk2, Tnik, Tnk1, Tssk1b, Tssk2, Tssk3, Tssk4, Tssk6, Ttbk1, Ttbk2, Ttf2, Twnk, Txk,
Tyk2, Ulk1, Ulk2, Vars1, Vars2, Vrk1, Wars1, Wars2, Wee2, Wrn, Yars1, Yars2, Ythdc2, Zap70, Zfp160l, Zranb3

Shown not to apply (1):
- Trib2 (tribbles pseudokinase 2): enables, ISO
